Organism: Bos taurus
Source: Gene Ontology annotations
Aspect: biological process
Evidence codes: ISS sequence or structural similarity

Genes annotated directly (1):
- DPEP1 (dipeptidase 1): involved in, ISS

GO term: antibiotic metabolic process
The chemical reactions and pathways involving an antibiotic, a substance produced by or derived from certain fungi, bacteria, and other organisms, that can destroy or inhibit the growth of other microorganisms.
Identifier: GO:0016999
Synonyms: antibiotic metabolism
Parent terms: is a metabolic process
